Organism: Homo sapiens
Source: Enrichr library Azimuth 2023
Set type: marker genes of a cell type
Resource: https://azimuth.hubmapconsortium.org/

Genes (9):
- ALCAM (activated leukocyte cell adhesion molecule)
- CALM2 (calmodulin 2)
- LINC01561 (long independently transcribed non-coding RNA 1561)
- NPY2R (neuropeptide Y receptor Y2)
- RBMS3 (RNA binding motif single stranded interacting protein 3)
- RGS5 (regulator of G protein signaling 5)
- SLC5A7 (solute carrier family 5 member 7)
- SST (somatostatin)
- STMN2 (stathmin 2)

Gene list: Fetal Development-L2-Heart-Visceral Neurons
